Organism: Rattus norvegicus
Source: Rat Genome Database disease ontology annotations
Further genes annotated only to more specific terms: 11017
Evidence codes: ISO sequence orthology

Genes annotated directly (2):
- Aldoa (aldolase, fructose-bisphosphate A): ISO PMID:19077459
- Aldoart2 (aldolase 1 A, retrogene 2): ISO PMID:19077459

Disease: cystadenoma
An adenoma that forms a cyst.
Identifier: DOID:2634
Synonyms: cystadenomas; cystoma
Parent terms: is a adenoma; is a Cystic, Mucinous, and Serous Neoplasms
Child terms with annotated genes: Mucinous Cystadenoma (1); Serous Cystadenoma (11017)
